Organism: Homo sapiens
Source: DSigDB
Evidence: ChEMBL activity

Targets (1):
- ALOX15 (arachidonate 15-lipoxygenase): Potency 7943.3 nM

Compound: GERANIOL
